# ganglioside GM3 binding

Organism: Mus musculus
Source: Gene Ontology annotations
Aspect: molecular function
Evidence codes: ISO sequence orthology

Binding to ganglioside GM3.

Genes annotated directly (1):
- Psap (prosaposin): enables, ISO

Identifier: GO:1905575
Parent terms: is a monocarboxylic acid binding; is a ganglioside binding
